# CAL120_BREAST

Organism: Homo sapiens
Source: Harmonizome dataset CCLE Cell Line Proteomics
Set type: cell line
Association: gene-cell line associations by differential expression of genes across cell lines
Measurement: protein expression by mass spectrometry

Invasive Breast Carcinoma cell line (Cancer Cell Line Encyclopedia)

Genes (291):
COQ5 MLLT6 IFI27L2 HLA-B WDR87 ITPKC TPPP TEX15 ZNF445 ESPN RYR1 FILIP1 RAB19 MACC1 SNRPB2 ZBTB1 SFR1 ILF3 ZNF768 FAM204A ETV3 SCHIP1 CHCHD1 ARHGEF10L ELK1
ZNF276 EGFL7 SLC11A2 TMEM41B SIN3B XYLT2 TCAF2 ZMYND11 MAFF RAB3IL1 PLEC ARHGAP30 APBA1 CEBPG MFSD6 PALMD NME3 KDM6B MLX MAP3K7 CHST3 IGSF8 FABP6 CTDSPL RWDD4
BAZ1B TBL3 THOP1 DHX16 HLA-C BLOC1S5 GNL3 WWC1 GPCPD1 AKAP8L GET3 ZDHHC17 SYNRG NDUFA6 CDAN1 RPS15A ESYT1 DOCK2 POLL EPB41L4B PRKD1 KNTC1 IKZF2 PLEKHG2 SLC7A2
SYAP1 SRSF2 SIKE1 ORAI1 SLC52A1 TMEM62 PDSS2 PLS3 TXNDC12 MOCOS MATN2 SEMA7A TCF7L2 ABLIM1 TRAK2 HCK ASXL1 RILP ZNF407 CNOT2 GPC6 CHKA FGFR1 GLUL PTPRC
VCAN ADAT2 MBD3 DDX60L CYRIA NOP58 GLRX3 ANKK1 DCLK1 ARL6 GIPC1 COPS3 TTL CALM2 L3HYPDH PRDM15 TRIM23 RBM10 NGRN SEMA3B STEAP2 SH3PXD2B MEA1 MKNK1 IFRD1
HGD FERMT3 INPP5D VANGL1 CMTR2 RAP1GAP WAPL TMEM245 CYTH1 MDM2 BARD1 N4BP2L2 LRP6 TBL2 ARL5B PRUNE1 NSUN7 MTOR LDB1 MRTFB ACTG1 PTGS2 PUM1 SACK1H DNAJC3
RBM45 STRN3 STON2 RALGPS2 NCOA6 IGKC FAM20B RPL38 FAM110A DIS3 PON3 ANO10 CRCP NXN MMP15 DCPS USP9X APOC1 MGLL STK17A PYROXD2 MYL9 USP5 ANKMY2 OSBPL9
DDX5 TAF6 HSH2D MAGI1 INTS5 SARAF SUV39H1 NTHL1 NUCKS1 RANBP1 RPS7 MCM2 PRPS2 RNF113A KCTD1 ATAD5 FADS3 PSD3 HELLS EIF4EBP2 AMOT GATAD2B NFATC1 TOM1L1 PFKFB4
SERGEF ATP1A3 KIFC1 PPP1R13L B4GALT1 SF3A1 B4GALNT1 SCN11A GATD3 PUF60 ISY1 DDX20 ALG9 PHACTR2 GGT7 DLG3 CUL1 TENM3 CRTC2 TAF3 PDE3B RRP1B ST13 HECA KLK6
UGDH PPP1R1B KLC4 CRTC1 ARRB1 MPHOSPH9 PPP2R3A PAICS FZR1 CPLX2 RPS6KA5 WRNIP1 BLTP2 STK36 TNS2 POLM SNRNP35 TMEM258 DHX36 ATP5F1B MANBAL SLC25A21 UBXN2B HLA-A DBNL
XPO1 AGPAT3 RBBP7 FUCA1 RAP1GAP2 KCTD3 DYNC1I1 FNBP4 DDAH1 ITGB6 CYBRD1 INPP5K PLK1 KIF21B ANKRD22 RNF146 FLT4 CENPP ZNF496 ARHGEF10 CLUH AIF1 WASHC2C FARSA NBN
MRPS21 MTHFD1 NFYA HDHD5 BTBD1 TSG101 VAC14 GSTZ1 RFC5 TRIP11 CNOT11 DMAC2 SIAH2 PCYT2 KITLG CERT1

Link: https://depmap.org/portal/cell_line/CAL120_BREAST
